# Mesenchymal-to-Epithelial Transition

Organism: Homo sapiens
Source: miEAA, TAM Function precursor

microRNAs (4):
- hsa-mir-203b
- hsa-mir-182
- hsa-mir-203a
- hsa-mir-23a
